GO0030101 natural killer cell activation
Homo sapiens, miEAA, miRWalk GO mature

microRNAs (12):
hsa-let-7b-5p, hsa-miR-10b-5p, hsa-miR-145-5p, hsa-miR-148b-3p, hsa-miR-181c-5p, hsa-miR-26a-5p, hsa-miR-30a-5p, hsa-miR-335-5p, hsa-miR-34a-5p, hsa-miR-34c-5p, hsa-miR-484, hsa-miR-7-5p
